# POMK (protein O-mannose kinase)

Organism: Homo sapiens
Source: KEA3, mentha library
Content: binding partners from mentha

Interacting proteins (68):
- ADGRG5 (adhesion G protein-coupled receptor G5)
- ALG10 (ALG10 alpha-1,2-glucosyltransferase)
- ALG5 (ALG5 dolichyl-phosphate beta-glucosyltransferase)
- ARV1 (ARV1 fatty acid homeostasis modulator)
- ATP5MC1 (ATP synthase membrane subunit c locus 1)
- B4GALT1 (beta-1,4-galactosyltransferase 1)
- B4GALT3 (beta-1,4-galactosyltransferase 3)
- BRIP1 (BRCA1 interacting DNA helicase 1)
- C3AR1 (complement C3a receptor 1)
- CANX (calnexin)
- CD79B (CD79b molecule)
- CERS2 (ceramide synthase 2)
- CERS6 (ceramide synthase 6)
- CYB5D2 (cytochrome b5 domain containing 2)
- DGAT1 (diacylglycerol O-acyltransferase 1)
- DIPK1A (divergent protein kinase domain 1A)
- FITM2 (fat storage inducing transmembrane protein 2)
- GBA1 (glucosylceramidase beta 1)
- GHITM (growth hormone inducible transmembrane protein)
- GNB2 (G protein subunit beta 2)
- GOLGA5 (golgin A5)
- GOLIM4 (golgi integral membrane protein 4)
- GPR21 (G protein-coupled receptor 21)
- HBD (hemoglobin subunit delta)
- HCCS (holocytochrome c synthase)
- HSCB (HscB mitochondrial iron-sulfur cluster cochaperone)
- IER3IP1 (immediate early response 3 interacting protein 1)
- KDSR (3-ketodihydrosphingosine reductase)
- LETMD1 (LETM1 domain containing 1)
- LPAR1 (lysophosphatidic acid receptor 1)
- LPCAT3 (lysophosphatidylcholine acyltransferase 3)
- LRP5 (LDL receptor related protein 5)
- LRP6 (LDL receptor related protein 6)
- MBOAT7 (membrane bound acylglycerophosphatidylinositol O-acyltransferase MBOAT7)
- MOCS3 (molybdenum cofactor synthesis 3)
- MS4A13 (membrane spanning 4-domains A13)
- MT-ND4 (mitochondrially encoded NADH dehydrogenase 4)
- MTX1 (metaxin 1)
- NAT14 (N-acetyltransferase 14 (putative))
- PGAP4 (post-GPI attachment to proteins GalNAc transferase 4)
- PIGB (phosphatidylinositol glycan anchor biosynthesis class B)
- PIGM (phosphatidylinositol glycan anchor biosynthesis class M)
- POMGNT1 (protein O-linked mannose N-acetylglucosaminyltransferase 1 (beta 1,2-))
- POMT1 (protein O-mannosyltransferase 1)
- RBM14 (RNA binding motif protein 14)
- RDH11 (retinol dehydrogenase 11)
- REEP4 (receptor accessory protein 4)
- RER1 (retention in endoplasmic reticulum sorting receptor 1)
- RETREG3 (reticulophagy regulator family member 3)
- S1PR2 (sphingosine-1-phosphate receptor 2)
- SLC19A2 (solute carrier family 19 member 2)
- SLC35F2 (solute carrier family 35 member F2)
- SLC47A1 (solute carrier family 47 member 1)
- SLC67A1 (solute carrier family 67 member 1)
- TCTN3 (tectonic family member 3)
- TLCD4 (TLC domain containing 4)
- TMBIM6 (transmembrane BAX inhibitor motif containing 6)
- TMEM120A (transmembrane protein 120A)
- TMEM120B (transmembrane protein 120B)
- TMEM39B (transmembrane protein 39B)
- TMPPE (transmembrane protein with metallophosphoesterase domain)
- TNFSF9 (TNF superfamily member 9)
- TYW1B (tRNA-yW synthesizing protein 1 homolog B)
- USP30 (ubiquitin specific peptidase 30)
- VIPR2 (vasoactive intestinal peptide receptor 2)
- XYLT2 (xylosyltransferase 2)
- YIF1A (Yip1 interacting factor homolog A, membrane trafficking protein)
- ZDHHC6 (zDHHC palmitoyltransferase 6)
